Organism: Homo sapiens
Source: Harmonizome dataset GO Biological Process Annotations 2025
Set type: biological process
Association: gene-biological process associations from curated gene annotations
Measurement: association by literature curation

Genes (12):
- AGRP (agouti related neuropeptide)
- CFAP20 (cilia and flagella associated protein 20)
- CRH (corticotropin releasing hormone)
- GRPR (gastrin releasing peptide receptor)
- INSL5 (insulin like 5)
- MEF2C (myocyte enhancer factor 2C)
- NLGN1 (neuroligin 1)
- NPAS2 (neuronal PAS domain protein 2)
- NR4A3 (nuclear receptor subfamily 4 group A member 3)
- SGIP1 (SH3GL interacting endocytic adaptor 1)
- STRA6 (signaling receptor and transporter of retinol STRA6)
- UCMA (upper zone of growth plate and cartilage matrix associated)

Gene list: positive regulation of behavior
Any process that activates or increases the frequency, rate or extent of behavior, the internally coordinated responses (actions or inactions) of whole living organisms (individuals or groups) to internal or external stimuli. (Gene Ontology, GO_0048520)
Link: http://amigo.geneontology.org/amigo/term/GO:0048520
